GO term: inositol-1,3,4,5,6-pentakisphosphate 2-kinase activity
Species: Schizosaccharomyces pombe
Database: Gene Ontology annotations
Description: Catalysis of the reaction: 1D-myo-inositol 1,3,4,5,6-pentakisphosphate + ATP = 1D-myo-inositol hexakisphosphate + ADP + H+.
Identifier: GO:0035299
Synonyms: inositol pentakisphosphate 2-kinase activity
Parent terms: is a inositol pentakisphosphate kinase activity
Aspect: molecular function
Evidence codes: IBA biological aspect of ancestor; IDA direct assay; IEA electronic annotation

Genes annotated directly (1):
- ipk1 (inositol 1,3,4,5,6-pentakisphosphate (IP5) kinase): enables, IDA PMID:10960485; IEA; IBA
